glycerate kinase activity
Macaca mulatta, Gene Ontology annotations

Catalysis of the reaction: D-glycerate + ATP = 3-phospho-D-glycerate + ADP + 2 H+.

Identifier: GO:0008887
Parent terms: is a kinase activity; is a phosphotransferase activity, alcohol group as acceptor
Aspect: molecular function
Evidence codes: IBA biological aspect of ancestor; IEA electronic annotation

Genes annotated directly (1):
- GLYCTK (glycerate kinase): enables, IBA; IEA
